# Them7

Organism: Mus musculus
Source: miEAA, miRTarBase mature

microRNAs (6):
- mmu-miR-329-3p
- mmu-miR-362-3p
- mmu-miR-466f-3p
- mmu-miR-466q
- mmu-miR-467f
- mmu-miR-669c-3p
